Structure: copulatory spicule
Species: Caenorhabditis elegans
Database: Alliance of Genome Resources curated wild-type expression
Identifier: WBbt:0005312
Parent terms: is a male-specific anatomical entity
Child terms with annotated genes: spicule socket cell (4); copulatory spicule right (10); copulatory spicule left (10); spicule neuron (21); spicule muscle (26)

Genes expressed here (15):
- chn-1 (E3 ubiquitin-protein ligase CHIP): (Nematoda Life Stage, in situ reporter) PMID:15135044
- cnx-1 (Calnexin): (Nematoda Life Stage, in situ reporter) PMID:16256074
- csb-1 (DNA repair and recombination protein RAD54-like): (Nematoda Life Stage, RNA in situ) PMID:12095617
- ddo-3 (D-aspartate oxidase 3): (Nematoda Life Stage, in situ reporter) PMID:30387556; (adult Ce, in situ reporter) PMID:30387556; 1 more
- etr-1 (RRM domain-containing protein): (Nematoda Life Stage, in situ reporter) PMID:10556089
- hlh-11 (Helix-loop-helix protein 11): (Nematoda Life Stage, in situ reporter) PMID:19855932
- hsp-43 (SHSP domain-containing protein): (Nematoda Life Stage, immunohistochemistry) PMID:11001875
- lev-11 (Levamisole resistant protein 11;Tropomyosin;Tropomyosin isoforms a/b/d/f;Tropomyosin isoforms c/e): (Nematoda Life Stage, in situ reporter) PMID:7666414
- plx-1 (Sema domain-containing protein): (Nematoda Life Stage, in situ reporter) PMID:15073148
- rcan-1 (Calcipressin-like protein): (Nematoda Life Stage, in situ reporter) PMID:12684004
- smp-1 (Sema domain-containing protein;Semaphorin-1A): (Nematoda Life Stage, in situ reporter) PMID:11959817
- sti-1 (Stress-induced-phosphoprotein 1): (Nematoda Life Stage, in situ reporter) PMID:19467242
- tni-3 (Troponin I 3): (Nematoda Life Stage, RNA in situ) PMID:14747334
- trak-1 (HAP1 N-terminal domain-containing protein): (Nematoda Life Stage, in situ reporter) PMID:18592415
- unc-43 (Calcium/calmodulin-dependent protein kinase II association-domain domain-containing protein;Calcium/calmodulin-dependent protein kinase type II): (Nematoda Life Stage, in situ reporter) PMID:17941711

Further genes annotated to more specific terms (40):
ace-1, acr-16, cat-2, cdc-25.4, cho-1, cysl-1, dbl-1, egl-17, egl-2, egl-5, egl-8, F25H8.16, flp-13, flp-21, flp-3, gar-3, gpa-1, gsa-1, itr-1, lgc-35, lin-29, pck-1, plc-3, R01E6.5, rig-6,
sorb-1, sra-1, sra-6, ten-1, top-1, unc-103, unc-17, unc-29, unc-38, unc-45, unc-53, unc-55, unc-63, unc-7, Y39B6A.9
